Organism: Homo sapiens
Source: CellMarker 2.0
Tissue: Colon
Condition: Colon Cancer

Marker genes (1):
- CHGA (chromogranin A): experiment (PMID 35221332)

Cell type: Enteroendocrine cell, Colon, Colon Cancer
Cell Ontology: CL:0000164
Papers: Single-cell transcriptomic profiling unravels the adenoma-initiation role of protein tyrosine kinases during colorectal tumorigenesis. Signal transduction and targeted therapy 2022 (PMID 35221332)
